CORUM
Organism: Homo sapiens
Source: Enrichr
Each entry lists subunits of a protein complex or assembly.

DPP10, KCND2 (Kv4.2-DPP10 channel complex (human))
GRB2, LAT (LAT-GRB2 complex, Fyn-mLck(KA) or Syk kinase activated (human))
PIK3R1, PLCG1, GRB2, LCP2, VAV1, CBL, LAT (LAT-PLC-gamma-1-p85-GRB2-CBL-VAV-SLP-76 signaling complex, C305 activated (human))
PIK3R1, PLCG1, GRB2, LAT, SOS1 (LAT-PLC-gamma-1-p85-GRB2-SOS signaling complex, C305 activated (human))
ITGB1, SLC7A8 (LAT2-ITGB1 complex (human))
LATS1, XIAP, HTRA2 (LATS1-HTRA2-BIRC4 complex (human))
LCK, PLCG1, LCP2, LAT (LCK-SLP76-PLC-gamma-1-LAT complex, pervanadate-activated (human))
LIF, LIFR, IL6ST (LIFR-LIF-gp130 complex (human))
LIG1, HUS1, RAD1, RAD9A (LIG1-9-1-1 complex (human))
CASK, LIN7A (LIN2-LIN7 complex (human))
DLG1, CASK, LIN7A, APBA1 (LIN2-LIN7-SAP97-MINT1 complex (human))
LIN9, MYBL2 (LIN9-BMYB complex (human))
RBL1, LIN9, LIN37, RBBP4, LIN52, MYBL2, LIN54 (LINC complex, S-phase (human))
RBL2, LIN9, LIN37, RBBP4, E2F4, LIN52, LIN54 (LINC complex, quiescent cells (human))
LIN9, LIN37, RBBP4, LIN52, LIN54 (LINC core complex (human))
NGFR, RTN4R, LINGO1 (LINGO-1-Nogo-66-p75 signaling complex (human))
PRKCI, PARD6B, LLGL1 (LLGL1-PAR-6B-PRKCI complex (human))
PRKCI, PARD6B, LLGL2 (LLGL2-PAR-6B-PRKCI complex (human))
LDB1, LMO4, BRCA1, RBBP8 (LMO4-BRCA1-CTIP-LDB1 complex (human))
CREB1, LMO4 (LMO4-CREB complex (human))
SOCS3, LMO4, PTPN11, IL6ST, JAK1 (LMO4-gp130 complex (human))
LRP1, ANXA6, A2M (LRP-1-Alpha-2-M-annexin VI complex (human))
KDM1A, RCOR1 (LSD1-CoREST complex (human))
LSM7, LSM2, LSM1, LSM6, LSM5, LSM4, LSM3 (LSm1-7 complex (human))
LSM7, LSM2, NAA38, LSM6, LSM5, LSM4, LSM3 (LSm2-8 complex (human))
LTBR, LTB, LTA (Lymphotoxin beta receptor complex (human))
MAX, MXD1 (MAD-MAX complex (human))
MXD1, HDAC2, SIN3A (MAD1-mSin3A-HDAC2 complex (human))
MAD2L1, CDC20 (MAD2-CDC20 complex (human))
RB1, MRFAP1, MORF4 (MAF1 complex (human))
KAT8, MORF4 (MAF2 complex (human))
MALT1 (MALT1 oligomer complex (human))
YWHAE, KSR1, MAP2K1, BRAF, RAF1 (MAP2K1-BRAF-RAF1-YWHAE-KSR1 complex (human))
ATF7IP, MBD1 (MBD1-MCAF complex (human))
ATF7IP, MBD1, SETDB1 (MBD1-MCAF1-SETDB1 complex (human))
CBX5, MBD1, SUV39H1 (MBD1-Suv39h1-HP1 complex (human))
BAK1P1, MCL1 (MCL1-BAK1 complex (human))
MCM4, MCM5, MCM6, MCM7, MCM2, MCM3 (MCM complex (human))
MCM8, ORC2, CDC6 (MCM8-ORC2-CDC6 complex (human))
MDC1, H2AX, TP53BP1 (MDC1-H2AFX-TP53BP1 complex (human))
